Organism: Danio rerio
Source: Gene Ontology annotations
Aspect: cellular component
Evidence codes: EXP inferred from experiment; IBA biological aspect of ancestor; IDA direct assay; IEA electronic annotation; ISS sequence or structural similarity

Genes annotated directly (16):
- akr1a1a (aldo-keto reductase family 1, member A1a (aldehyde reductase)): located in, ISS; IEA | part of, ISS
- akr1a1b (aldo-keto reductase family 1, member A1b (aldehyde reductase)): located in, ISS; IEA | part of, ISS
- asah2 (N-acylsphingosine amidohydrolase 2): located in, IDA PMID:15271994
- cftr (CF transmembrane conductance regulator): is active in, IBA | located in, EXP PMID:20933420; EXP PMID:23487313; IDA PMID:25592226; IEA
- cse1l (chromosome segregation 1 like): located in, EXP PMID:20933420; IEA
- ecrg4a (ECRG4 augurin precursor a): located in, ISS; IEA; ISS (part of choroid plexus epithelial cell) PMID:21349154
- ecrg4b (ECRG4 augurin precursor b): located in, ISS; IEA; ISS (part of choroid plexus epithelial cell) PMID:21349154
- pals1a (protein associated with LIN7 1, MAGUK p55 family member a): located in, EXP PMID:11992120; IEA
- pard3ab (par-3 family cell polarity regulator alpha, b): located in, IDA PMID:12835393; IDA PMID:18817769
- pkd2 (polycystic kidney disease 2): located in, EXP PMID:16943304; IEA
- pllp (plasmolipin): is active in, IBA | located in, IDA PMID:25706235; IEA
- podxl2 (podocalyxin-like 2): located in, IDA PMID:22079115
- slc12a1 (solute carrier family 12 member 1): is active in, IBA | located in, IDA PMID:19633174
- slc15a2 (solute carrier family 15 member 2): is active in, IBA | located in, ISS; IEA
- slc34a2b (solute carrier family 34 member 2b): located in, IDA PMID:12488247; IEA
- slc4a2a (solute carrier family 4 member 2a): is active in, IBA | located in, IDA PMID:15914778

Genes annotated directly: is active in, IBA (41):
- slc12a7a (solute carrier family 12 member 7a)
- slc2a1b (solute carrier family 2 member 1b)
- shroom2a (shroom family member 2a)
- slc12a9 (solute carrier family 12 member 9)
- slc12a8 (solute carrier family 12 member 8)
- marveld2a (MARVEL domain containing 2a)
- slc23a2 (solute carrier family 23 member 2)
- pard3ba (par-3 family cell polarity regulator beta a)
- chs1 (chitin synthase 1)
- slc2a3a (solute carrier family 2 member 3a)
- marveld1 (MARVEL domain containing 1)
- nherf1b (NHERF family PDZ scaffold protein 1b)
- slc19a1 (solute carrier family 19 member 1)
- si:dkey-202g17.3 (si:dkey-202g17.3)
- slc12a2 (solute carrier family 12 member 2)
- slc3a2a (solute carrier family 3 member 2a)
- slc12a10.2 (solute carrier family 12 member 10, tandem duplicate 2)
- slc23a1 (solute carrier family 23 member 1)
- si:ch211-13f8.1 (si:ch211-13f8.1)
- oclnb (occludin b)
- tcirg1a (T cell immune regulator 1, ATPase H+ transporting V0 subunit a3a)
- shroom4 (shroom family member 4)
- si:dkey-121a11.3 (si:dkey-121a11.3)
- rapgef2a (Rap guanine nucleotide exchange factor 2a)
- amn (amnion associated transmembrane protein)
- slc12a10.3 (solute carrier family 12 member 10, tandem duplicate 3)
- slc12a5b (solute carrier family 12 member 5b)
- zgc:153039 (zgc:153039)
- slc2a13b (solute carrier family 2 member 13b)
- pard3bb (par-3 family cell polarity regulator beta b)
- slc12a4 (solute carrier family 12 member 4)
- marveld2b (MARVEL domain containing 2b)
- pdzk1 (PDZ domain containing 1)
- abcb11a (ATP binding cassette subfamily B member 11a)
- slc12a7b (solute carrier family 12 member 7b)
- chs3 (chitin synthase 3)
- shroom1 (shroom family member 1)
- si:ch1073-513e17.1 (si:ch1073-513e17.1)
- oclna (occludin a)
- chs4 (chitin synthase 4)
- nherf2 (NHERF family PDZ scaffold protein 2)

Genes annotated directly: located in, ISS; IEA (18):
zmynd10, slc46a1, slc39a10, zgc:91968, slc39a14, cfap126, cybrd1, slc44a4, dstyk, emp2, slc30a6, dlg1a, ripor2, slc5a12, cpo, rab18b, slc5a8l, slc60a2b

Genes annotated directly: is active in, IBA | located in, IEA (10):
tmem235b, prom1a, slc34a1b, lrp2b, abcg2d, slc4a7, slc34a1a, abcb11b, slc12a3, slc31a1

Genes annotated directly: located in, IEA (56):
- abcc12 (ATP binding cassette subfamily C member 12)
- abcc4 (ATP binding cassette subfamily C member 4 (PEL blood group))
- abcg2a (ATP-binding cassette, sub-family G (WHITE), member 2a)
- abcg2c (ATP-binding cassette, sub-family G (WHITE), member 2c)
- abcg8 (ATP binding cassette subfamily G member 8)
- ace2 (angiotensin converting enzyme 2)
- acy3.1 (aspartoacylase (aminocyclase) 3, tandem duplicate 1)
- acy3.2 (aspartoacylase (aminocyclase) 3, tandem duplicate 2)
- adgrg2a (adhesion G protein-coupled receptor G2a)
- cdc50aa (cell division cycle 50 P4-ATPase accessory subunit Aa)
- cdc50ab (cell division cycle 50 P4-ATPase accessory subunit Ab)
- cubn (cubilin (intrinsic factor-cobalamin receptor))
- dpep1 (dipeptidase 1)
- duox (dual oxidase)
- duoxa (dual oxidase maturation factor)
- fzd3a (frizzled class receptor 3a)
- fzd3b (frizzled class receptor 3b)
- gabrp (gamma-aminobutyric acid type A receptor subunit pi)
- gabrz (gamma-aminobutyric acid type A receptor subunit zeta)
- gpr143 (G protein-coupled receptor 143)
- kcnk1b (potassium two pore domain channel subfamily K member 1b)
- lrp2a (low density lipoprotein receptor-related protein 2a)
- omc12 (omcin 12)
- omc3 (omcin 3)
- omc4 (omcin 4)
- omc7 (omcin 7)
- pals1b (protein associated with LIN7 1, MAGUK p55 family member b)
- patj (PATJ crumbs cell polarity complex component)
- plb1 (phospholipase B1)
- plpp1a (phospholipid phosphatase 1a)
- rhcgb (Rh family C glycoprotein b)
- si:ch211-132f19.7 (si:ch211-132f19.7)
- si:dkey-177p2.18 (si:dkey-177p2.18)
- si:dkey-206f10.1 (si:dkey-206f10.1)
- si:dkey-92j12.5 (si:dkey-92j12.5)
- si:dkeyp-92c9.4 (si:dkeyp-92c9.4)
- slc15a1a (solute carrier family 15 member 1a)
- slc15a1b (solute carrier family 15 member 1b)
- slc16a1b (solute carrier family 16 member 1b)
- slc20a2 (solute carrier family 20 member 2)
- slc26a1 (solute carrier family 26 member 1)
- slc29a4a (solute carrier family 29 member 4a)
- slc39a4 (solute carrier family 39 member 4)
- slc3a1 (solute carrier family 3 member 1)
- slc4a10a (solute carrier family 4 member 10a)
- slc4a10b (solute carrier family 4 member 10b)
- slc4a8 (solute carrier family 4 member 8)
- slc5a10 (solute carrier family 5 member 10)
- slc5a3a (solute carrier family 5 member 3a)
- slc5a3b (solute carrier family 5 member 3b)
- slc5a6a (solute carrier family 5 member 6a)
- slc67a1 (solute carrier family 67 member 1)
- slc7a9 (solute carrier family 7 member 9)
- wu:fb13g09 (wu:fb13g09)
- zgc:56622 (zgc:56622)
- zmp:0000001267 (zmp:0000001267)

Genes annotated directly: located in, ISS (4):
slc47a2.1, gja1b, atp6v1ab, slc16a2

Further genes annotated to more specific terms (3):
slc6a19a.2, lct, gna12b

GO term: apical plasma membrane
The region of the plasma membrane located at the apical end of the cell.
Identifier: GO:0016324
Parent terms: is a plasma membrane region; part of apical part of cell
Child terms with annotated genes: brush border membrane (6); external side of apical plasma membrane (1)
